Organism: Saccharomyces cerevisiae
Source: YeastCyc, ConsensusPathDB

Genes (1):
THI6

Pathway: 4-methyl-5(β-hydroxyethyl)thiazole salvage
